Acantholysis
Homo sapiens, Human Phenotype Ontology gene annotations

The loss of intercellular connections, such as desmosomes, resulting in loss of cohesion between keratinocytes.

Identifier: HP:0100792
Parent terms: is a Abnormal epidermal morphology

Genes with this phenotype in their diseases (10):
- TUFT1 (tuftelin 1): woolly hair-skin fragility syndrome (OMIM:620415, 2/2)
- DSP (desmoplakin): arrhythmogenic cardiomyopathy with wooly hair and keratoderma (OMIM:605676, 2/2); lethal acantholytic epidermolysis bullosa (OMIM:609638, 4/4); Lethal acantholytic erosive disorder (ORPHA:158687, frequent)
- JUP (junction plakoglobin): Naxos disease (OMIM:601214, 1/1); Lethal acantholytic erosive disorder (ORPHA:158687, frequent)
- ATP2A2 (ATPase sarcoplasmic/endoplasmic reticulum Ca2+ transporting 2): Acrokeratosis verruciformis of Hopf (ORPHA:79151); Darier disease (OMIM:124200)
- KRT2 (keratin 2): Superficial epidermolytic ichthyosis (ORPHA:455, very frequent)
- IKZF1 (IKAROS family zinc finger 1): Stevens-Johnson syndrome (ORPHA:36426, very frequent)
- HLA-B (major histocompatibility complex, class I, B): Stevens-Johnson syndrome (ORPHA:36426, very frequent)
- CAST (calpastatin): peeling skin-leukonuchia-acral punctate keratoses-cheilitis-knuckle pads syndrome (OMIM:616295, 1/1)
- DSG1 (desmoglein 1): severe dermatitis-multiple allergies-metabolic wasting syndrome (OMIM:615508, 3/3)
- ATP2C1 (ATPase secretory pathway Ca2+ transporting 1): Hailey-Hailey disease (ORPHA:2841, very frequent)

Genes in whose patients this phenotype was looked for and not seen (1):
- ATP2A2 : acrokeratosis verruciformis (OMIM:101900, 0/2)
